Organism: Pseudomonas aeruginosa PAO1
Source: Gene Ontology annotations
Aspect: cellular component
Evidence codes: IBA biological aspect of ancestor

Genes annotated directly (3):
- PA3430 (aldolase): is active in, IBA
- mreB (rod shape-determining protein MreB): is active in, IBA
- PA0224 (class II aldolase/adducin domain-containing protein): is active in, IBA

Further genes annotated to more specific terms (1):
- PA2831 (hypothetical protein)

GO term: cytoskeleton
A cellular structure that forms the internal framework of eukaryotic and prokaryotic cells. The cytoskeleton includes intermediate filaments, microfilaments, microtubules, the microtrabecular lattice, and other structures characterized by a polymeric filamentous nature and long-range order within the cell. The various elements of the cytoskeleton not only serve in the maintenance of cellular shape but also have roles in other cellular functions, including cellular movement, cell division, endocytosis, and movement of organelles.
Identifier: GO:0005856
Parent terms: is a intracellular membraneless organelle
Child terms with annotated genes: microtubule cytoskeleton (1)
